Organism: Bos taurus
Source: Gene Ontology annotations
Aspect: molecular function
Evidence codes: IBA biological aspect of ancestor; IEA electronic annotation

Genes annotated directly (3):
- NHEJ1 (non-homologous end joining factor 1): enables, IBA
- XRCC5 (X-ray repair cross complementing 5): enables, IEA
- XRCC6 (X-ray repair cross complementing 6): contributes to, IEA

GO term: DNA end binding
Binding to DNA ends exposed by the creation of double-strand breaks (DSBs).
Identifier: GO:0045027
Parent terms: is a DNA binding
